Organism: Dictyostelium discoideum
Source: Gene Ontology annotations
Aspect: molecular function
Evidence codes: IBA biological aspect of ancestor; IEA electronic annotation

Genes annotated directly (1):
- DDB_G0281259 (hypothetical protein): enables, IEA; IBA

GO term: protein-L-histidine N-pros-methyltransferase activity
Catalysis of the reaction: L-histidyl-[protein] + S-adenosyl-L-methionine = N(pros)-methyl-L-histidyl-[protein] + S-adenosyl-L-homocysteine.
Identifier: GO:0106370
Parent terms: is a N-methyltransferase activity; is a protein methyltransferase activity; is a S-adenosylmethionine-dependent methyltransferase activity
